plasma membrane repair
Sus scrofa, Gene Ontology annotations

The resealing of a cell plasma membrane after cellular wounding due to, for instance, mechanical stress.

Identifier: GO:0001778
Parent terms: is a plasma membrane organization; part of wound healing
Aspect: biological process
Evidence codes: IBA biological aspect of ancestor; IEA electronic annotation

Genes annotated directly (2):
- DYSF (dysferlin): involved in, IBA
- FER1L5 (fer-1 like family member 5): involved in, IBA; IEA

Genes annotated directly: involved in, IEA (13):
ANO5, CHMP1A, CHMP2A, CHMP2B, CHMP4A, CHMP5, CHMP6, MYH9, RAB3A, SMPD1, SYT7, SYTL4, TRIM72
